Organism: Mus musculus
Source: Gene Ontology annotations
Aspect: biological process
Evidence codes: IBA biological aspect of ancestor; IDA direct assay; IEA electronic annotation; ISO sequence orthology

Genes annotated directly (2):
- Akap6 (A kinase anchor protein 6): involved in, IBA; IEA; ISO
- Casq2 (calsequestrin 2): involved in, IDA PMID:21063088

Genes annotated directly: involved in, IEA; ISO (4):
Kcnq1 Kcne5 Ywhae Kcnj2

Genes annotated directly: involved in, ISO (7):
Kcnip2 Akap9 Nedd4l Kcnh2 Kcne2 Akap7 Adcy10

Further genes annotated to more specific terms (23):
- Ank2 (ankyrin 2, brain)
- Cacna1d (calcium channel, voltage-dependent, L type, alpha 1D subunit)
- Cacna2d1 (calcium channel, voltage-dependent, alpha2/delta subunit 1)
- Cacnb3 (calcium channel, voltage-dependent, beta 3 subunit)
- Cav1 (caveolin 1, caveolae protein)
- Cav3 (caveolin 3)
- Flna (filamin, alpha)
- Gja1 (gap junction protein, alpha 1)
- Gja5 (gap junction protein, alpha 5)
- Kcna5 (potassium voltage-gated channel, shaker-related subfamily, member 5)
- Kcne1 (potassium voltage-gated channel, Isk-related subfamily, member 1)
- Kcne3 (potassium voltage-gated channel, Isk-related subfamily, gene 3)
- Kcne4 (potassium voltage-gated channel, Isk-related subfamily, gene 4)
- Nos1ap (nitric oxide synthase 1 (neuronal) adaptor protein)
- Nppa (natriuretic peptide type A)
- Rnf207 (ring finger protein 207)
- Scn1b (sodium channel, voltage-gated, type I, beta)
- Scn4b (sodium channel, type IV, beta)
- Scn5a (sodium channel, voltage-gated, type V, alpha)
- Snta1 (syntrophin, acidic 1)
- Sptbn4 (spectrin beta, non-erythrocytic 4)
- Wdr1 (WD repeat domain 1)
- Zmpste24 (zinc metallopeptidase, STE24)

GO term: regulation of membrane repolarization
Any process that modulates the establishment or extent of a membrane potential in the polarizing direction towards the resting potential, usually from positive to negative.
Identifier: GO:0060306
Parent terms: is a regulation of membrane potential; is a regulation of biological process
Regulates: regulates membrane repolarization
Child terms with annotated genes: regulation of membrane repolarization during action potential (8); regulation of cardiac muscle cell membrane repolarization (27)
